Organism: Homo sapiens
Source: ChEA3 tissue library, other lower GI
Content: genes co-expressed with the factor in samples of this tissue

Co-expressed genes (300):
TMEM14A, SNRPE, POLR2G, DCTN3, HDDC2, COMMD1, AP2S1, DMAC1, NSMCE1, PSMB5, SNRPD2, EXOSC1, COMMD6, MRPL51, SF3B6, ATOX1, PSMB7, WDR83OS, STX8, ING4, GET3, PPIH, NDUFB6, POLR2F, PHF5A,
C14orf119, SELENOH, ATP5PO, HAX1, MRPL22, LSM2, BACC1, COPS9, SUPT4H1, PRDX6, ERCC1, RP11-196G11.1, DYRK4, NHP2, LYRM4, UBXN1, CKLF, NUDT5, TMEM39B, USE1, EXOSC7, UROD, NDUFAF2, MRPL43, NPM3,
NPRL2, COMMD3-BMI1, RPS13, MYG1, MRPS11, PIN4, NOB1, MRPL40, RBM4, PSMB1, RPL30, FIBP, TMED1, WASHC3, TOMM6, HCFC1R1, RPL41, NME1, LAMTOR1, TIMM13, MRPS14, ISOC2, RBX1, NUDT1, ELOF1,
LSM3, STOML2, COA4, C12orf57, ATP5MC1, MPV17, PRDX4, ALKBH2, SNRPC, SEC61B, UQCRH, DGUOK, BUD31, NUDT2, TOMM5, TRAPPC2L, RNASEK, RPS29, ACOT13, LSM7, PSMB6, MRPL16, RANGRF, BRK1, UXT,
TOMM7, PTRH2, DDAH2, VPS25, HIGD2A, NDUFS4, MRPL17, CUTA, PIN1, LAMTOR4, BAD, SPCS1, PARK7, FIS1, SNHG32, NUTF2, RABGGTA, ANAPC11, PEMT, SSR2, CCDC51, IFI27L2, COXFA4, MRPL32, CHCHD5,
PAM16, NDUFA6, SNRPB, ATRAID, SNRPN, RPL35A, POP5, DNAJC19, RPL26L1, RPS15A, PNKD, SWI5, MAGOH, CCDC167, RPS23, NEDD8, TMEM11, DPM2, DAD1, RNF7, SNRPD1, ERGIC3, AIMP2, AIP, CUEDC2,
SUMO2, SNRPF, AC012314.1, AC012314.2, AC012314.3, AC012314.4, AC012314.5, AC012314.6, ATP5MC2, ATP5PF, TMEM14C, ARL16, MRPS6, RPP25L, PRAF2, TXN, FUNDC2, TXN2, EIF1B, PFDN5, MRPS24, DNAJC30, MRPL53, TIMM8B, EEF1AKMT1,
NDUFB11, SMIM20, RBMX2, COX6C, EIF3K, NDUFA11, TMEM18, PTRHD1, MED10, APOBEC3C, NDUFA8, NDUFAF3, UQCC2, RABAC1, GTF2A2, RPL22L1, EMC7, VAMP5, BCL2L12, BTF3, WDR46, FMC1, TMSB4XP4, TMEM256, NTMT1,
UBL7, CLTA, NDUFB8, ALKBH4, TMEM9, RPLP1, MRPL2, NTHL1, BCKDHA, NDUFA12, EIF3G, FAM32A, SNRPB2, SIVA1, FDX2, YIF1A, TIMM22, MTX1, SGF29, CTC-487M23.8, RPL39L, RP11-977G19.10, NGDN, RPS5, SMIM7,
CIAO2B, BLVRB, APRT, MRPL27, TRAPPC1, SCAND1, MRPL24, COX7A1, MRPS18C, RPS14, MLST8, FSAF1, MRPS12, ZMAT5, PSMA1, ATP5MJ, RPLP2, SAP18, TAF11, NDUFB2, TMEM177, ATP5MG, TARBP2, NDUFB7, NFKBIL1,
DRG1, TSFM, SNRPA, SPAG7, MRPS16, DDX50, RPS21, BANF1, RHOG, NABP2, RPL18, POLR1D, HTRA2, LSM6, BABAM1, RPL24, TRMT112, EMC6, NDUFS3, MANBAL, SNRPD3, YBEY, ECSIT, AC009133.22, PRDX2,
NUBP2, GEMIN7, SNU13, CHCHD1, THAP7, ATP6V1F, CHID1, HSD17B10, MRPL20, CDK5, NBDY, CCDC124, UQCC3, DPM3, RTRAF, TOMM22, FKBP7, MKKS, UQCC5, RPP21, MRPL34, IFITM1, SNAPIN, BORCS7, BEX3

Transcription factor: THYN1 (thymocyte nuclear protein 1)
